integral component of golgi membrane
Homo sapiens, Harmonizome dataset COMPARTMENTS Curated Protein Localization Evidence Scores

The component of the Golgi membrane consisting of gene products and protein complexes that have some part that penetrates at least one leaflet of the membrane bilayer. This component includes gene products that are buried in the bilayer with no exposure outside the bilayer. (Gene Ontology, GO_0030173)

Set type: cellular component
Association: protein-cellular component associations by integrating evidence from manual literature curation
Measurement: association by literature curation

Genes (42):
- PCSK7 (proprotein convertase subtilisin/kexin type 7)
- SGMS2 (sphingomyelin synthase 2)
- SGMS1 (sphingomyelin synthase 1)
- STEAP2 (STEAP2 metalloreductase)
- CSGALNACT1 (chondroitin sulfate N-acetylgalactosaminyltransferase 1)
- CSGALNACT2 (chondroitin sulfate N-acetylgalactosaminyltransferase 2)
- ACER2 (alkaline ceramidase 2)
- B3GNT1
- A4GALT (alpha 1,4-galactosyltransferase (P1PK blood group))
- UBIAD1 (UbiA prenyltransferase domain containing 1)
- TBC1D20 (TBC1 domain family member 20)
- QSOX1 (quiescin sulfhydryl oxidase 1)
- CHST12 (carbohydrate sulfotransferase 12)
- RER1 (retention in endoplasmic reticulum sorting receptor 1)
- ENTPD4 (ectonucleoside triphosphate diphosphohydrolase 4)
- MAN1C1 (mannosidase alpha class 1C member 1)
- LARGE1 (LARGE xylosyl- and glucuronyltransferase 1)
- ACER3 (alkaline ceramidase 3)
- GALNT2 (polypeptide N-acetylgalactosaminyltransferase 2)
- SLC39A13 (solute carrier family 39 member 13)
- ST3GAL5 (ST3 beta-galactoside alpha-2,3-sialyltransferase 5)
- ST3GAL6 (ST3 beta-galactoside alpha-2,3-sialyltransferase 6)
- ST6GALNAC5 (ST6 N-acetylgalactosaminide alpha-2,6-sialyltransferase 5)
- ST6GALNAC2 (ST6 N-acetylgalactosaminide alpha-2,6-sialyltransferase 2)
- ST3GAL1 (ST3 beta-galactoside alpha-2,3-sialyltransferase 1)
- BET1L (Bet1 golgi vesicular membrane trafficking protein like)
- ST3GAL2 (ST3 beta-galactoside alpha-2,3-sialyltransferase 2)
- ST3GAL4 (ST3 beta-galactoside alpha-2,3-sialyltransferase 4)
- ST3GAL3 (ST3 beta-galactoside alpha-2,3-sialyltransferase 3)
- ST8SIA3 (ST8 alpha-N-acetyl-neuraminide alpha-2,8-sialyltransferase 3)
- B4GALNT2 (beta-1,4-N-acetyl-galactosaminyltransferase 2 (SID blood group))
- RFNG (RFNG O-fucosylpeptide 3-beta-N-acetylglucosaminyltransferase)
- ST6GAL1 (ST6 beta-galactoside alpha-2,6-sialyltransferase 1)
- CUX1 (cut like homeobox 1)
- MFNG (MFNG O-fucosylpeptide 3-beta-N-acetylglucosaminyltransferase)
- ST8SIA5 (ST8 alpha-N-acetyl-neuraminide alpha-2,8-sialyltransferase 5)
- ST8SIA4 (ST8 alpha-N-acetyl-neuraminide alpha-2,8-sialyltransferase 4)
- ST8SIA2 (ST8 alpha-N-acetyl-neuraminide alpha-2,8-sialyltransferase 2)
- ST8SIA1 (ST8 alpha-N-acetyl-neuraminide alpha-2,8-sialyltransferase 1)
- ST8SIA6 (ST8 alpha-N-acetyl-neuraminide alpha-2,8-sialyltransferase 6)
- LFNG (LFNG O-fucosylpeptide 3-beta-N-acetylglucosaminyltransferase)
- B4GALNT1 (beta-1,4-N-acetyl-galactosaminyltransferase 1)
